Relations of Homo sapiens SULT2A1 in MSigDB transcription factor motif sets, through Pathway Commons

SULT2A1 has its expression controlled by AR; ATP12A; HNF1A; LEF1; NF1; NR3C1; POU2F1; TAL1; TBP; TCF3; TCF4.